HP_LEG_MUSCLE_STIFFNESS
Homo sapiens, MSigDB 2026.2.Hs, Human Phenotype Ontology

Leg muscle stiffness

Exact source: HP:0008969

Members (16):
- SPAST (spastin)
- ANO10 (anoctamin 10)
- DNAJC6 (DnaJ heat shock protein family (Hsp40) member C6)
- VAMP1 (vesicle associated membrane protein 1)
- KIF5A (kinesin family member 5A)
- PODXL (podocalyxin like)
- ABCD1 (ATP binding cassette subfamily D member 1)
- SYNJ1 (synaptojanin 1)
- PI4KA (phosphatidylinositol 4-kinase alpha)
- LDB3 (LIM domain binding 3)
- ATP13A2 (ATPase cation transporting 13A2)
- KIF1A (kinesin family member 1A)
- ZFYVE26 (zinc finger FYVE-type containing 26)
- RTN2 (reticulon 2)
- DARS2 (aspartyl-tRNA synthetase 2, mitochondrial)
- MT-ATP6 (mitochondrially encoded ATP synthase 6)
